Set: hemophilia
Species: Homo sapiens
Database: Harmonizome dataset GeneRIF Biological Term Annotations
Set type: biological term
Association: gene-biological term associations from literature-supported statements describing functions of genes
Measurement: association by literature curation

Genes (22):
F8, TNF, IFNA1, HMOX1, ABCD1, PROZ, SERPINA10, ONECUT1, TNFRSF11B, FCGR2A, F2, ONECUT2, CCR5, HFE, F12, CTLA4, IL10, TFPI, VWF, F5, IL4, F9
